# protein hydroxylation

Organism: Drosophila melanogaster
Source: Gene Ontology annotations
Aspect: biological process
Evidence codes: IDA direct assay; ISS sequence or structural similarity

The addition of a hydroxy group to a protein amino acid.

Genes annotated directly (2):
- JMJD4 (Jumonji domain containing 4): involved in, ISS
- sud1 (sudestada1): involved in, IDA PMID:24550463

Further genes annotated to more specific terms (1):
- JMJD6 (Jumonji domain containing 6)

Identifier: GO:0018126
Synonyms: protein amino acid hydroxylation
Parent terms: is a protein modification process
Child terms with annotated genes: peptidyl-lysine hydroxylation (1)
